# NONHSAG027045

Organism: Homo sapiens
Source: miEAA, NPInter mature

microRNAs (3):
hsa-miR-33a-3p hsa-miR-33b-3p hsa-miR-455-3p
